GO term: tRNA 3'-end processing
Species: Pseudomonas aeruginosa PAO1
Database: Gene Ontology annotations
Description: The process in which the 3' end of a pre-tRNA molecule is converted to that of a mature tRNA.
Identifier: GO:0042780
Synonyms: tRNA 3' processing
Parent terms: is a tRNA processing; is a RNA 3'-end processing
Child terms with annotated genes: tRNA 3'-terminal CCA addition (1)
Aspect: biological process
Evidence codes: IBA biological aspect of ancestor; IEA electronic annotation

Genes annotated directly (4):
- cca (multifunctional tRNA nucleotidyl transferase/2'3'-cyclic phosphodiesterase/2'nucleotidase/phosphatase): involved in, IEA
- pcnB (poly(A) polymerase): involved in, IEA
- rnd (ribonuclease D): involved in, IBA; IEA
- rnpA (ribonuclease P): involved in, IBA
